Organism: Homo sapiens
Source: Rat Genome Database disease ontology annotations
Evidence codes: EXP inferred from experiment; IAGP association of genotype and phenotype

Genes annotated directly (1):
- MYCN (MYCN proto-oncogene, bHLH transcription factor): EXP from CTD PMID:19852433; IAGP from ClinVar PMID:15821734

Disease: Feingold syndrome
A syndrome characterized by variable combinations of microcephaly, limb malformations, esophageal and duodenal atresias, and learning disability/mental retardation.
Identifier: DOID:0060464
Synonyms: Brunner Winter syndrome; digital anomalies with short palpebral fissures and atresia of esophagus or duodenum; FGLDS; microcephaly and digital abnormalities with normal intelligence; microcephaly-digital anomalies-normal intelligence syndrome; Microcephaly, Mental Retardation, and Tracheoesophageal Fistula Syndrome
Parent terms: is a autosomal dominant disease; is a intellectual disability; is a microcephaly; is a syndrome; is a Congenital Limb Deformities; is a Tracheoesophageal Fistula
Child terms with annotated genes: Feingold Syndrome 1 (1)
